Organism: Homo sapiens
Source: ChEA3 tissue library, lymphatic
Content: genes co-expressed with the factor in samples of this tissue

Co-expressed genes (300):
KRT36, SEZ6L, C18orf63, CTC-575C13.4, ATOH1, UNCX, NEUROD4, SALL3, REXO1L6P, RP11-272P10.3, GRXCR1, VN1R69P, YPEL5P3, CUL4AP1, FAM166AP2, AKIRIN1P1, RP11-447H19.2, C2orf69P3, RP11-321E2.7, LUZP4, SOD2P1, SAGE2P, DYNLL1P1, RP11-551G24.3, UBE2V1P11,
AC004022.8, RP11-321E2.9, MTCO1P21, AC136352.2, MTND5P8, AL356806.3, MTND1P35, AL357140.1, CRIPTOP2, OR4C13, RP3-481A17.1, RP11-321E2.8, AC104131.1, SOX1, PSAPL1, RP11-311D14.1, ZNF859P, HMGB1P46, ADAM24P, CCER2, AK4P6, OR4D9, AC092568.1, SGO1P1, XPOTP1,
OSBPL9P2, RP11-568G20.2, RP11-713C19.2, KCTD9P3, USH2A, RP5-837M10.1, RP1-136J15.5, PAICSP4, RP1-203P18.1, OR7C1, SHC1P1, GAPDHP24, AP000361.2, RP11-552O4.2, RPL18AP15, VTI1BP4, CBLL2, POU4F2, KCNJ18, RP11-25J3.2, CEACAMP11, BCRP7, CICP9, KCND2, RP11-560B16.5,
RP11-249L21.4, IRX2, EZH2P1, CLK2P1, CDK5R2, SNRPD2P1, RP11-234A1.1, RAC1P4, CELF3, RP11-656G20.1, ZNF479, ZNF536, RPS3AP39, PTTG3P, RAX, AC009948.7, BARHL1, FAM90A17, SHISAL2B, TFAP2B, SLITRK1, RBFOX1, RP11-65E22.2, POU1F1, SLC31A1P1,
SPMAP2, RP11-666O2.4, ZMAT4, ACTL6B, SKA2P1, RP6-159A1.2, MTND3P22, KRT18P20, ELOA3BP, RP4-792G4.3, DNAJB3P, HNRNPH1P3, CTC-441N14.4, KCNMB3P1, THAP12P1, PKIB, PTPRQ, AC016734.2, NRXN1, LMOD2, BRAFP1, DUX4L32, RP11-20I20.1, SPATA46, RP11-697H10.1,
PCDH8, RP11-301G23.1, LRTM2, MTCO3P43, SINHCAFP2, ESRRG, RP11-211A18.2, RP13-638C3.6, PRDX1P1, RP11-160C18.2, YWHAEP5, TMEM25, RP4-614C10.1, FDPSP2, INSM1, NACA2, RPS3AP34, MSI1, ADAM11, HEPACAM2, RP13-492C18.2, AC005477.1, CHCHD2P6, ASIC4, EIF4BP2,
POLR3DP1, TCP10L3, RP1-4G17.5, PANX3, TPI1P1, PCDHB18P, SYT8, SSX9P, USH1G, TTLL8, HNRNPCP6, CD164L2, ZIM2, CEACAMP10, BCO1, ELAVL3, IGFBPL1, HMGB1P11, SEMA3E, RP1-99E18.2, CHST9, RP1-179P9.3, PCNPP5, KLHL10, SLC13A1,
BEST2, RCOR2, PSG6, LDHAL6FP, AQP10, SLC8A2, CNPY1, RP11-475E11.9, CYCSP48, PBOV1, YWHAZP4, SLC47A2, PCLO, RP11-101E3.5, AHCYP4, FCN2, CYP2D8P, RP11-240E2.2, TMEM253, RGS8, RPL7P11, TAC3, ELAVL4, SPHAR, RPS2P48,
ALLC, RP11-404F10.6, KCNQ2, YBX1P1, CRHR2, HMGN2P3, PHB1P5, MTATP6P26, NPM1P35, RP11-529F4.1, FEM1A, C12orf56, ATRNL1, DPY19L2P1, AC021106.1, NANOGP1, CFAP61, DBF4P1, NOTUM, RP11-79L9.2, CHEK2P2, ZNF676, MC2R, ATP2B3, DPP10,
GRM8, POU5F1P4, MSH4, CNTNAP5, SPDYE7P, SHC3, ATF4P3, YWHAZP2, STK32A, NHLH1, DPPA4, RRM2P3, RP11-886H22.1, CCDC187, SERINC4, AC104057.1, RP11-488L18.1, ZPR1P1, RP11-369K16.1, KLF2P4, REPS1, DLX4, TCERG1L, PSG9, TMEM215,
COL22A1, KCNH6, AC234582.1, TTL, RPH3A, ACAN, HNRNPA1P15, SPATA2P1, ACRV1, SRRM3, ADGRA1, RP11-360O19.5, PDIA2, POU3F2, PSG1, HTR1F, DACH1, MYO15A, KCNH7, AC145141.1, TUBB8, CCNL1, TUBAP2, SSXP10, NUFIP1P1,
PCDHB12, TEKT2, SMIM18, UNC79, RP11-522B15.6, TMEM240, AC000095.9, CAVIN4, VWC2, RP11-110J1.2, PCSK2, ASB11, RP11-20I23.1, SPTBN4, KCNB2, MCOLN3, CPNE6, MYT1L, HINT3, CELSR2, NKAIN2, TRIM45, ADCYAP1, ATP8A2, SCML2

Transcription factor: ISL1 (ISL LIM homeobox 1)
